Organism: Homo sapiens
Source: ChEA3 tissue library, adipose
Content: genes co-expressed with the factor in samples of this tissue

Co-expressed genes (300):
MTND2P33, HTR1E, RP11-72K17.2, RP11-341D18.6, HSPD1P3, CYP11B2, AHCYP4, GPX5, RP11-373A6.1, MTND5P29, RP1-92C4.1, RP11-472E5.3, OR2L3, HYAL4, CXorf66, GU182357.6, OR5AR1, OR1D5, TAAR3P, KIF2B, KIF18BP1, MTND5P21, MTND4P8, RP11-925D8.3, GOLGA6L7,
RP11-554D14.1, NOTCH2P1, FMO8P, AC062016.1, MTND1P31, MTCO3P18, KRT8P25, PRR20A, PRR20B, PRR20D, PRR20E, MTND6P17, RP11-61D1.3, OR4C45, TMCO5A, RP11-344N17.15, OR2T5, RPL5P25, OR4D8P, DNAJA1P1, TFAP2D, OR11K2P, HNRNPA3P12, GOLGA8F, TRPC6P1,
MTCO2P25, OR2AK2, RP11-56P9.11, MAPKAPK5P1, ARAFP3, OR8B8, PRR20C, MTCYBP12, RP11-597A11.3, ARSH, PABPC1P9, MTND5P34, AC005255.6, OR4K14, MTND6P15, MTCYBP16, RP11-505K1.1, KRTAP10-5, RP11-928F19.3, ARHGAP42P4, AC079248.1, RP11-696N14.3, OR2V2, SPANXN4, CABP2,
HNRNPA3P13, HNRNPA3P16, SMR3B, AC093716.1, DEFB116, OR10A4, MTND6P16, RP11-1217F2.9, SIGLECL1, MTCYBP23, OR6B2, HNRNPA1P17, RP11-160H12.3, ZNF859P, RP11-40H19.1, CHST9, GUSBP12, MTND6P13, RP3-359N14.1, HNRNPA1P23, DGKB, CTD-2613O8.1, OPALIN, FSHR, MAP3K15,
OR10K2, SPATA31A7, OR6D1P, MTCYBP31, RP11-153I24.5, NXPH1, TBX10, MTCYBP29, DPYSL5, AP1S3, OTUD6A, CALN1, OR2AJ1, KCNK10, AP000563.2, ADAM3A, C9orf152, MTCO1P9, MTND1P9, OR1I1, MTCYBP19, AL356289.1, RPL12P3, NDUFB9P3, MTND1P24,
RP11-97F8.1, LRRK1, SLC19A4P, PRPS1L1, CYP4F9P, MTND5P23, RPL19P18, ZNF556, OR7D2, AC073869.2, RP11-566K19.12, DMBX1, KIR3DL3, MOBP, ATP9B, PCDH11X, PTCHD1, MTND2P7, CPN1, OR2M3, RP11-84O12.3, MROH3P, HMGB1P39, OR7E160P, RP11-624J6.2,
AC136352.1, POM121L2, CACNA1D, MTND5P27, SLC6A5, LPO, EIF4BP2, FUT3, OR6C74, RP11-294C11.10, ITIH6, CTD-2521M24.4, MTND4P34, SERPINA7, TBC1D8B, ACKR2, FAM47C, ST13P19, RP11-386B1.1, BLOC1S6, AGBL4, OR2T1, MORC4, FRG2GP, TCF23,
IL9RP4, DMP1, OR4T1P, ELMOD1, SCGB3A2, ADGRG4, NPM1P28, CCDC27, ORC4, MTCO2P17, GSG1, WASF1P1, RP1-19N1.1, ORC6, CTD-2011G17.1, RP11-159H10.4, RP11-454K7.2, HMGB1P8, C10orf53, OR4A2P, TAS2R62P, RP11-561N12.2, OR8D1, CFAP54, RP11-281B1.2,
TPM3P2, SULT1B1, HAMP, MTND1P15, AC139712.2, C13orf42, MTND4P35, RPL35AP18, KRTAP9-1, IGHVII-30-43, RP11-51L5.5, TMEM45A, ACBD7, COL6A5, VN1R79P, HNRNPA3P14, MRRFP1, HAP1, CST9LP2, REXO1L1P, RPS6P20, CALB1, MTND4P2, AC110926.4, IGLV3-7,
HHLA1, PGAM4P2, CHRNB4, CTB-95D12.1, ERVW-2, PCSK5, BOD1L2, HRG, SDR42E1P5, RP11-144M17.1, CRX, CYSLTR1, CA5A, RP11-927P21.6, GNRHR2, KRT18P27, SLC7A15P, SCN2B, PLEKHD1, FGF23, ASTN2, RP3-389A20.5, GABRP, HIRAP1, OR51F1,
SFTPB, OR5AS1, OR6B3, EIF4BP5, RPL39L, OR2T12, OR8G1, OR4D2, CDC27P3, AL590235.1, RP11-12D5.3, RP11-331G2.6, TMEM182, NPM1P48, ABHD12B, RP11-240B13.2, FAM8A6P, ADAMTSL3, OR10T1P, RP11-223J6.1, ODAPH, ERC2, GNG4, LDHBP1, SPATA2P1,
OR52S1P, RP11-101E19.7, OR5M5P, OFD1P12Y, TMEM212, RP11-93I21.2, RP11-142L4.3, OR52L2P, OR6Q1, OR5L2, LMX1B, RP11-104C4.2, FTO, KIAA1328, OR4A14P, RP11-814E24.1, MTND5P9, RP11-65B23.3, OR4A8, MYT1L, DEFB129, CFAP74, TUBAP1, RP11-452D2.1, C4orf36

Transcription factor: POU4F2 (POU class 4 homeobox 2)
